Organism: Gallus gallus
Source: Gene Ontology annotations
Aspect: molecular function
Evidence codes: IBA biological aspect of ancestor; IEA electronic annotation

Genes annotated directly (3):
- GBA2: enables, IEA
- LOC107050229 (glucosylceramidase-like): enables, IEA; IBA
- LOC107049673 (glucosylceramidase-like): enables, IEA; IBA

GO term: glucosylceramidase activity
Catalysis of the reaction: D-glucosyl-N-acylsphingosine + H2O = D-glucose + N-acylsphingosine.
Identifier: GO:0004348
Parent terms: is a glycosylceramidase activity
